Zbtb16 (zinc finger and BTB domain containing 16)
Mus musculus, TFLink, small-scale evidence

Targets (2):
- Ddit4 (DNA-damage-inducible transcript 4): inferred by curator [TRRUST]; chromatin immunoprecipitation assay, inferred by curator [GTRD, TRRUST]; PMID 29087512, 21311223, 27924024
- Cdkn1a (cyclin dependent kinase inhibitor 1A): inferred by curator [TRRUST]; PMID 29087512, 24821727
